Organism: Drosophila melanogaster
Source: Alliance of Genome Resources disease annotations
Evidence codes: IEA electronic annotation

Associated genes (1):
- crn (crooked neck): implicated via orthology, IEA based on CRNKL1 (Hsa)

Disease: progressive microcephaly with simplified gyral pattern and cerebellar hypoplasia
A congenital nervous system abnormality characterized by severe to profound global developmental delay with inability to sit or walk independently, almost no cognitive development, poor visual fixation, and absent speech; progressive, severe microcephaly; and notable structural brain abnormalities apparent on brain imaging, including simplified gyral pattern, lissencephaly, partial or complete agenesis of the corpus callosum, enlarged ventricles, and cerebellar hypoplasia, that has material basis in heterozygous mutation in the CRNKL1 gene on chromosome 20p11.
Identifier: DOID:0070716
Synonyms: MGCH; MICROCEPHALY, PROGRESSIVE, WITH SIMPLIFIED GYRAL PATTERN AND CEREBELLAR HYPOPLASIA
Parent terms: is a autosomal dominant disease; is a congenital nervous system abnormality
